Set: Tick-borne encephalitis
Species: Homo sapiens
Database: Enrichr library Rare Diseases GeneRIF Gene Lists
Set type: genes associated with a disease
Resource: https://www.ncbi.nlm.nih.gov/gene/about-generif

Genes (40):
CD209, DYNLT1, IL10, IFNB1, IFNAR1, CXCL11, ATF6, OAS3, SAT1, CCL3, RSAD2, CCR5, ICAM1, TJP1, IL21, RPSA, PEPD, SCRIB, MMP9, TLR3, IFIT1, CIAO1, CXCL12, OAS1, IFNL3,
GSTT1, S1PR4, ERN1, RIMS2, LTF, OASL, IL23A, GSN, IFNA1, CXCL10, AVP, IFIT2, OAS2, ENO2, CXCL13
